Organism: Homo sapiens
Source: Enrichr library PhenGenI Association 2021
Set type: genes mapped to variants associated with a trait
Resource: https://www.ncbi.nlm.nih.gov/gap/phegeni

Genes (209):
ABCA13, ABO, ACSL1, AGA, AHSG, ANK2, AOAH-IT1, ARSJ, ATP2C2, ATP5PBP6, ATP6V0A4, B3GAT2, BATF3, BCL11A, BCRP2, BNIP3P24, C3orf49, CACUL1, CALCR, CAVIN3, CBLN4, CCKBR, CCSER1, CDC42EP3, CDK4P1,
CHGA, CHI3L2, CHIAP1, CIBAR2, CIITA, CITED2, CLXN, CNN2P6, CNOT4, CNTNAP5, COCH, COL4A2, CREG2, CSMD1, CSNK2A1, CTNNA2, CTNNA3, CYB5AP5, DBH, DENND2B, DIAPH3, DNAJB11, DUSP10, DUSP5, DUXAP6,
EEF1A1P14, ENPP1, ERBB4, FAM163B, FGF12, FGF20, FHIT, FNBP1P2, FTLP17, FUBP3, GDF6, GSG1L, HBB, HBBP1, HBD, HBE1, HBG1, HBG2, HBS1L, HCFC2P1, HLX-AS1, HMGN2P30, HNRNPCP9, HNRNPUP1, HSPA8P2,
KCNN2, KCNT2, KIF6, KLHL29, KNOP1P5, KRT18P40, KRT8P2, LINC00706, LINC00861, LINC00882, LINC01163, LINC01208, LINC01209, LINC01247, LMO1, LOC100506071, LOC100506085, LOC101927763, LOC101929596, LOC102724142, LOHAN2, LRTM1, LYPLA1P3, MAD2L1, MARCHF1,
MCC, MFAP3L, MGMT, MIR3662, MIR3688-2, MIR3974, MIR4432, MIR548F1, MIR7515, MRPL49P2, MTARC1, MTND2P14, MTND2P9, MTND5P17, MTRNR2L5, MYB, NLRP5, NPAP1P4, NPM1P18, NREP-AS1, NSL1, OR51A10P, OR51A3P, OR51B2, OR51B6,
OR51D1, OR51G1, OR51G2, OR51H1, OR51H2P, OR51I1, OR51J1, OR51K1P, OR51M1, OR51Q1, OR51S1, OR51V1, OR52A4P, OR52D1, OR52I1, OR52I2, OR52J1P, OR7K1P, PAX3, PCAT5, PDE5A, PGBD3P1, PHB1P14, PHEX, PLXNA4,
PRDM5, PRKCQ-AS1, PRKN, PTGES3P3, PYDC2, QPCT, QRSL1P2, R3HDM1, REG3A, RERGL, RNA5SP171, RNA5SP87, RNA5SP94, RNU7-88P, ROBO2, RPL12P4, RPL21P98, RPL7P47, RPS14P7, RPS6KA2, RYR3, SAR1AP3, SEM1, SEMA5A, SERBP1,
SLC16A7, SLCO3A1, SNAI2, SNTN, SP3P, SV2B, TAFA2, TCP1P1, TGM6, TMEM132D, TNFSF13B, TOMM22P5, TRIM5, TRIM68, TRY-GTA12-1, TSN, TTN, TUBA3GP, UBE2E1, UBE2E2, UBQLNL, UGGT2, UGT8, UQCRB, USP34,
WDR17, WFDC1, WNT5A, XYLT1, YTHDC2, YWHAQP7, ZNF430, ZNF787, ZNF85

Gene set: Fetal Hemoglobin
